Organism: Mus musculus
Source: miEAA, miRBase Seed family mature

microRNAs (1):
- mmu-miR-12195-3p

microRNA set: AGACAAG
